Set: tacrolimus
Species: Homo sapiens
Database: Harmonizome dataset GAD Gene-Disease Associations
Set type: disease
Association: gene-disease associations curated from genetic association studies
Measurement: genetic association by data aggregation from genome-wide association and other genetic association studies

Genes (7):
ABCB1, NR1I2, CAPN10, CYP3A4, CYP3A5, CYP2C19, CYP3A51P
